Organism: Homo sapiens
Source: Enrichr library Jensen COMPARTMENTS
Set type: proteins located in a subcellular compartment
Resource: http://compartments.jensenlab.org/

Genes (174):
AACS ACAN ACHE ADRA2A ADRA2B ADRA2C AHSG AKAP1 AKAP7 ANK3 AP5B1 AVP B3GAT2 BCAN BCAT1 BCAT2 BDNF BRD1 BTN1A1 CA3 CA4 CACNA1A CACNA1C CACNA1D CACNA1E
CACNA1I CALB1 CALB2 CASTOR3P CBLN1 CCK CD300C CDSN CHAT CHST10 CNR1 CPEB3 CRH CTBS CTNS CTSS DBH DECR1 DLG4 DRD5 EFNA3 ELAVL2 EN1 EPHA4 EPHA7
FOS GAL GALR1 GDA GIGYF2 GJB1 GJD2 GLG1 GNAZ GNRH1 GPHN GRB10 GRHL2 GRIA1 GRIA2 GRIA4 GRID2 GRIK1 GRIN1 GRIN2A GRIN2B GRM1 GRM2 GRM5 GSR
GUCY1A1 GUCY1A2 GUCY1B1 GYPE HAPLN1 HAPLN2 HAPLN3 HAPLN4 HPCA HTR2A HTR7 INTS6 KCNA4 KCNB1 KCNB2 KCNC1 KCNC2 KCNC3 KCNC4 KCND2 KCNJ2 KCNJ3 KCNK1 KISS1 KTN1
LDB1 LRIG1 LSAMP MAP2 MARCHF7 MGLL MRRF MT1B NCAN NFKBIZ NPS NPY NRG2 NRG3 NTRK2 NTS NUCB2 OPN4 OVGP1 OXT PCP4 PDE2A PLCB3 PORCN PPP1R1B
PPP3R1 PRELID1 PRKAR1A PRKCG PRND PVALB REXO2 RNF115 RORA RPL37 RTN4 SACS SDF4 SEMG1 SLC12A5 SLC17A6 SLC17A7 SLC17A8 SLC18A2 SLC18A3 SLC24A1 SLC24A2 SLC2A14 SLC2A3 SLC2A8
SLC32A1 SLC4A10 SLC4A4 SLC6A1 SLC6A11 SLC6A13 SLC6A17 SLC6A5 SPARCL1 SPG7 SPINK5 SST ST6GALNAC5 SYNCRIP SYNPR SYP TAC1 TACR1 TH THAP1 TNR TRD-GTC9 TRH XK

Set: Proximal dendrite
